Organism: Homo sapiens
Source: ChEA3 tissue library, colon
Content: genes co-expressed with the factor in samples of this tissue

Co-expressed genes (300):
RP11-756A22.7, RCN1P2, OVCA2, SERGEF, ZNF337, RP11-27I1.4, RIOX1, RPL23AP34, RPL23AP51, RBM4B, ABHD16A, HNRNPA1P62, RP11-574K11.31, TEX21P, RP13-512J5.1, RP11-295P9.13, PELI3, RP13-33H18.1, C1QTNF3-AMACR, RP11-402G3.3, RP5-1099D15.1, FAM187A, RP11-74C1.2, RP4-777O23.3, AC244489.1,
MIPEPP3, ZFP90, RP1-37E16.12, TCP10L, SMURF2P1, ERLEC1P1, C6orf47, ALX3, FAM91A3P, NKX6-2, RP11-50E11.2, CELF6, RPL23AP2, PPP2R2D, PSPC1P1, SPTLC1P1, KIF28P, STRIP1, SKOR1, PTCHD3P1, NINJ2, RP11-697N18.3, IFNWP19, RP11-553K23.2, MS4A15,
RPL23AP1, GCSHP3, ZNF550, LINC00674, RP11-106M3.2, RP11-686G8.1, RP11-702H23.2, COQ10A, GJA9, AC000095.12, ZNF883, AC093724.2, RP11-894J14.5, SCAMP1, ILK, POLR1H, RP11-274B21.12, KRT18P60, CAPN3, ZBED1, ZCCHC18, RP11-266K4.1, MAZ, OR8T1P, RP11-141C7.2,
RP11-77K12.5, ORAI3, BMS1P3, CYP4F29P, KRT73, RP11-231C14.6, AC243587.1, HMGN2P5, GS1-259H13.13, NFATC3, NUPR2, RPS10, RP11-6B6.3, ZNF133, NUP210P3, RP11-403P17.5, TK2, RPL13P6, KDM8, RP11-453E17.3, CPLX3, SERTM2, CTD-2574D22.6, TEX12, RP3-465N24.5,
RPSAP41, ZFP92, SAPCD1, INCA1, CH17-13I23.3, BMS1P7, AC213203.1, UBE2Q2, ANTXRLP1, CTD-2547E10.6, RPL13AP7, ENPP7P4, BCRP2, HMGN2P27, NPIPA8, RP11-403I13.4, CTXN2, RP11-214K3.25, HMGB1P35, ARL6IP4, TTC36, RP11-262H14.11, OR5AH1P, AC144568.4, VPS11,
RP11-134G8.6, IFITM4P, FAM90A2P, C5orf67, DEFB109D, GPR79P, CCDC192, AC004381.8, MED28P7, RP11-343C2.9, RP11-96C23.11, RP11-204M4.2, RP11-1415C14.4, FBP2, SPDYE18, FAM238A, DEFB109B, RP11-885B4.2, AP000347.4, PPP1R2P1, ERMAP, CTD-2313N18.7, CLDN34, NRN1L, RP3-511B24.5,
OR2A1, MTURN, SULT1A3, PGBD4P3, RP11-157L3.6, RP11-119D9.4, AP002884.2, TDH, RP11-403I13.9, HMGN2P47, AC018804.6, RP11-15B24.3, RPS21P4, BP-2171C21.2, RAB28P5, ENPP7P7, OR5BK1P, DEFB131A, GIMD1, ULK4P2, RP11-481L19.3, CTC-295J13.3, AC010547.9, RP11-382B18.5, ENPP7P3,
CYP4F35P, CTD-2207L17.1, AC090958.5, RP4-614O4.11, GRIFIN, MRPL35P3, SPINK7, RP11-206L10.8, HCG27, RP11-369J21.13, ACOT6, GLUD1P6, RFPL1, RP11-404P21.9, GPR162, RP1-172N19.1, RP11-84A14.6, PARP4P3, RP11-303G3.6, CDRT15, DEXI, XX-FW81066F1.2, AP005242.1, ENPP7P1, AC055876.1,
AC131097.4, TRGV1, AC007228.8, FAM25BP, AC130709.1, MOXD2P, FAM25G, RP11-1221G12.2, RP11-481L19.2, DASS-23B5.1, AC025263.3, DEFB109A, KCNK4, PFN1P3, RP13-210D15.4, HMGN2P38, RAB40AL, RP13-210D15.9, RP11-433C9.3, OR52H2P, GLUD1P2, PDZK1P1, TUBBP5, NBPF5P, HSFY2,
RP11-402G3.5, RP11-98J23.2, CYP4A26P, GPR61, ZNF839P1, RP11-74M13.5, RP11-481A20.10, PFN1P6, HMGN2P35, PTP4A1P6, CLVS2, RP11-12A20.11, FAM187B2P, RP11-690I21.3, AC016582.2, ST3GAL1P1, FAM25A, PFN1P4, PINK1, RP11-23J9.7, SIGLEC22P, PCBP2, RP11-104G3.2, RP11-55J15.2, CEACAM20,
ENPP7P2, ZNF174, HCG22, AC009120.3, AC005779.2, RP11-763B22.3, PPP1R2P2, CH17-478G19.2, ZNF137P, FAM86HP, PZP2P, AC007283.4, CCDC179, RP11-141C7.5, RP11-949J7.8, OR2C3, RP11-100G15.10, PRSS51, NKX2-2, AC073135.8, CICP6, PLGLA, GABARAPL3, ETDB, BTNL10P,
RP11-474N8.9, AGAP10P, RP11-727A23.8, RBMY2EP, RP11-343C2.7, OR7E13P, BMS1P4, RP11-346J10.2, LINC03124, OR52V1P, CCL27, MRPS6P2, KCNIP2, FAM27B, RNF2P1, SNX18P26, GFOD3P, AC010642.2, RP11-505K9.4, RP11-508N22.9, RP11-100G15.12, CTC-250P20.2, JAKMIP3, CTC-459F4.6, ATE1OSP

Transcription factor: ZNF32 (zinc finger protein 32)
